Organism: Mus musculus
Source: UniBind robust binding sites
Method: ChIP-seq peaks with a well-placed motif match, within 1000 bases of a transcription start site; from most of the collection's experiments

Genes with a site, most supported first (334):
Rrp15 ENSMUSG00000097784 Ak1 Hoxa9 ENSMUSG00000045095 Etv6 Fbxl19 Fbxl12 Ubl5 Gm38223 Jph1 Mir206 Lincmd1 Zfp451 Map4k4 Aox3 Gm28411 Gm13754 Gm15826 ENSMUSG00000094655 ENSMUSG00000093956 ENSMUSG00000093843 ENSMUSG00000094834 Ptma Chrng
Gm19582 Gm28723 Gm28199 Gm28382 Clasp1 Gm1627 Btg2 Tnni1 Tnnt2 Gm37622 2810442N19Rik Lamb3 ENSMUSG00000112179 Sash1 Gm48748 Shprh Txlnb Gm20655 ENSMUSG00000087400 Epb41l2 Arhgap18 Fyn Rpf2 ENSMUSG00000112843 Lims1
Lrrc20 D830039M14Rik Ank3 Gm48158 Sumo3 Gm49325 Mir7211 ENSMUSG00000112450 ENSMUSG00000112316 Gm48427 Gm33782 ENSMUSG00000112647 Dusp6 ENSMUSG00000112430 Gm47534 Znrf3 ENSMUSG00000084280 Meis1 Ubtd2 ENSMUSG00000086039 ENSMUSG00000098349 Llgl1 Top3a Smcr8 Mir744
Myh1 ENSMUSG00000085479 Aloxe3 Tlcd2 Coro6 Tob1 Nxph3 Myl4 Btbd17 Erln Gm11866 Laptm4a Kcnf1 Gm31333 Hdac9 Gm17056 Gm47748 ENSMUSG00000113776 ENSMUSG00000086689 Gm18504 Gm48015 Gm10432 Otub2 Mir410 Mir369
Mir412 ENSMUSG00000093089 Mir409 Klc1 Akt1 ENSMUSG00000113830 Brf1 H4c11 Cmah ENSMUSG00000084788 ENSMUSG00000114828 Gm47523 ENSMUSG00000095214 ENSMUSG00000114490 Ctsl Gm48155 Atg10 Gm7084 ENSMUSG00000114435 ENSMUSG00000114548 Pde12 ENSMUSG00000096052 Mir7672 Myh7 Gm30246
Lmo7 ENSMUSG00000115652 Myo10 Dap Angpt1 Gm49210 ENSMUSG00000089396 Gm49540 ENSMUSG00000097085 Poldip3 Rnu12 Prickle1 Prr13 Gm15835 Nudt16l1 Gm16861 Smim22 Gm9961 Fgd4 Gm46544 Gm16863 ENSMUSG00000116847 Pigz Gm49731 Slc12a8
Itgb5 ENSMUSG00000086324 Gm15640 Hspa13 Jam2 ENSMUSG00000097139 Runx1 Gm49808 Gm24867 Prss33 Tbc1d24 Tedc2 Pigq Nhlrc4 Gm36199 ENSMUSG00000117575 Gm26885 Rcan2 Gm49862 Gm18138 Lrrc30 Ltbp1 Six2 Svil Paip2
Gm50163 Ccdc192 1700066O22Rik Camk2a Tcf4 Ctif Siglec15 Ms4a10 Zfand5 Gm17800 Sgms1 Acta2 Pank1 Gm37766 Cacnb2 Gm22516 ENSMUSG00000108210 Csrnp3 Chrna1 Ttn Dgkz Gm10801 Actc1 Gm14137 ENSMUSG00000087056
Gm14092 1700030C14Rik H13 Myh7b Gm14221 Pkig Ctsa Neurl2 Gm14271 Trim55 Gm15462 Gm25132 Gm37279 Strit1 Lmna Hjv Gm42938 ENSMUSG00000104835 Aknad1 Gm43097 Gm43607 ENSMUSG00000106515 Chd7 Zfp292 Gm12530
Musk Plaa Trappc3 Zfp46 Pla2g2c Ubxn10 Capzb ENSMUSG00000093180 Ablim2 Gm43837 Limch1 Tecrl Mir1961 Shroom3 Arhgap24 Mtf2 Gm43579 Gm38102 Zfp113 Tnrc18 Met St7 Gm42852 Gm38294 Chn2
Abcg2 Smyd1 ENSMUSG00000107926 Gm44207 Hdac11 Foxp1 Phc1 Gm17808 ENSMUSG00000108196 Sox5 ENSMUSG00000088867 Tnnt1 Clcn4 Mir5620 1810019N24Rik Prx ENSMUSG00000087371 Mir1964 Rpl13a Gm18908 ENSMUSG00000109039 Lysmd4 1700112J16Rik Gm7656 Gm7580
Furin Gm44953 Art1 Apbb1 Eef2k Kat8 Trim72 ENSMUSG00000087530 Rassf7 Tssc4 Mir1968 ENSMUSG00000053979 ENSMUSG00000109603 Rnf122 Gm38414 Clcn3 Gm17072 Tecr ENSMUSG00000110580 1700067K01Rik Mylk3 ENSMUSG00000110710 Matcap1 ENSMUSG00000110611 Mir7074
Zfp90 Zfp1 Gm10722 Mir5618 Gm47785 Gm25630 Gm5055 Gm36940 Fem1b Mir3109 Cgnl1 Gm37879 Gm28231 ENSMUSG00000094179 ENSMUSG00000094263 Snhg5 Slc9a9 ENSMUSG00000056418 Ky Amotl2 Ndufaf3 ENSMUSG00000103103 Gm24259 Als2cl Tmie
Xirp1 Pim2 ENSMUSG00000083419 C1galt1c1 Gm15036 ENSMUSG00000088278 Gm14748 Pin4 Nxf7

Transcription factor: Sox6 (SRY (sex determining region Y)-box 6)
